# PD231228

Organism: Homo sapiens
Source: Probes & Drugs

Targets (8):
- HTR7 (5-hydroxytryptamine receptor 7): biochemical pActivity 6.33
- HTR1D (5-hydroxytryptamine receptor 1D): biochemical pActivity 5.07
- HTR2C (5-hydroxytryptamine receptor 2C): biochemical pActivity 6.07
- HTR6 (5-hydroxytryptamine receptor 6): biochemical pActivity 5.45
- HTR2A (5-hydroxytryptamine receptor 2A): biochemical pActivity 6.76
- HTR5A (5-hydroxytryptamine receptor 5A): biochemical pActivity 6.34
- HTR1A (5-hydroxytryptamine receptor 1A): biochemical pActivity 6.15
- HTR2B (5-hydroxytryptamine receptor 2B): biochemical pActivity 8.14; cellular pActivity 7.56
